overactive bladder syndrome
Homo sapiens, Rat Genome Database disease ontology annotations

A bladder disease characterized by urinary urgency without urinary tract infection or obvious pathology, usually accompanied by urinary frequency and nocturia.

Identifier: DOID:0070355
Synonyms: OAB; overactive bladder; Overactive Detrusor; Overactive Detrusor Function; overactive urinary bladder; urgency-frequency syndrome
Parent terms: is a syndrome; is a bladder disease; is a Lower Urinary Tract Symptoms
Evidence codes: EXP inferred from experiment; IDA direct assay; IEP expression pattern; ISO sequence orthology

Genes annotated directly (13):
- NGF (nerve growth factor): EXP from CTD PMID:16600756; IDA PMID:17050722; IEP PMID:21826717; 1 more | treatment, ISO PMID:21605172; ISO PMID:22473863
- GJA5 (gap junction protein alpha 5): ISO PMID:17855776
- TRPA1 (transient receptor potential cation channel subfamily A member 1): EXP from CTD PMID:21367919; ISO PMID:21367919
- CD40LG (CD40 ligand): IEP PMID:19784793
- PENK (proenkephalin): treatment, IDA PMID:23316929
- EDN1 (endothelin 1): EXP from CTD PMID:15371886
- TRPV1 (transient receptor potential cation channel subfamily V member 1): treatment, ISO PMID:26627190
- NRG1 (neuregulin 1): treatment, ISO PMID:24152577
- BDKRB1 (bradykinin receptor B1): ISO PMID:15576455
- NQO1 (NAD(P)H quinone dehydrogenase 1): treatment, ISO PMID:28954467
- ADCYAP1 (adenylate cyclase activating polypeptide 1): EXP from CTD PMID:16322346
- GJA1 (gap junction protein alpha 1): ISO PMID:17855776
- CRP (C-reactive protein): IEP PMID:21284020
